mmu03018 RNA degradation
Mus musculus, miEAA, miRWalk Pathways mature

microRNAs (18):
- mmu-miR-26a-5p
- mmu-miR-324-3p
- mmu-miR-425-5p
- mmu-miR-17-5p
- mmu-miR-124-3p
- mmu-miR-297a-5p
- mmu-miR-149-5p
- mmu-miR-758-3p
- mmu-miR-30e-5p
- mmu-let-7b-5p
- mmu-miR-7b-5p
- mmu-miR-340-5p
- mmu-miR-15a-5p
- mmu-miR-301b-3p
- mmu-miR-19b-3p
- mmu-miR-24-3p
- mmu-miR-190a-5p
- mmu-miR-1a-3p
